Set: gamma ray induced apoptosis decreased WBPhenotype:0001896
Species: Caenorhabditis elegans
Database: WormEnrichr library Phenotypes WormBase 2018
Set type: genes associated with a phenotype

Genes (12):
- abcf-3 (ABC transporter domain-containing protein)
- ama-1 (DNA-directed RNA polymerase II subunit RPB1)
- cbp-1 (Protein cbp-1)
- cep-1 (Transcription factor cep-1)
- egl-9 (Hypoxia-inducible factor prolyl hydroxylase)
- F45H10.2 (Cytochrome b-c1 complex subunit 8)
- garr-1 (putative H/ACA ribonucleoprotein complex subunit 1-like protein)
- gcn-1 (TOG domain-containing protein)
- mpk-1 (Mitogen-activated protein kinase mpk-1)
- pro-2 (Nucleolar complex protein 2 homolog)
- rpoa-2 (DNA-directed RNA polymerase I subunit RPA2 homolog)
- vhl-1 (von Hippel-Lindau tumor suppressor homolog)
